ZNF594 (zinc finger protein 594)
Homo sapiens, ChEA3 tissue library, cervix

Content: genes co-expressed with the factor in samples of this tissue

Co-expressed genes (300):
XRCC2 FBXO22 CTC-360J11.4 RP11-480G7.2 AC002310.10 KLHL31 KHDC4 HNRNPA1P16 RPL6P9 EDDM3B GGTA2P RANBP3L EPM2AIP1 ZNF207 ZNF37A ZNF121 UQCC5 SDCBPP2 RP11-631M21.7 CHML TRIM52 ZBTB26 RP11-573D15.1 PNN ATOH7
OR10AD1 SUB1P2 KITLG MRPL15P1 CPB2 CCDC54 RNPC3 RBM12B SLC16A6P1 ZBED5 RPS3AP2 ZRANB2 PURB CCT6A3P RP5-1065J22.4 CTAGE7P PTAR1 LUC7L3 DIO2 SYT15 PFN4 ZFP62 CTAGE1 RBAK TEX2
RBM26 MTX3 FUBP1 XXBAC-BPG34I8.3 CPSF6 AC020915.2 ATP5F1AP10 MAT2A ZNF587 NEU3 ZNF816-ZNF321P RPL32P3 EEF1DP5 RP11-673D15.9 RIMBP3C ARGLU1 USP45 PTP4A2P1 AC013267.1 DDX17 NKTR POTEF TCERG1 ZC3H11A RABGGTB
MPHOSPH9 GAPDHP76 RANBP6 HMGB1P7 ZNF621 AC231657.1 DYNLT2 RNF169 ACSBG2 PDE4D MTERF2 CEP295 RP11-29H23.7 SIRT4 HNRNPU RP11-562I5.1 TASOR2 RPL7P17 BRWD1 RP11-619A10.1 OR1F12P CFAP52 RHEBP2 MCM9 CBY3
U2SURP TRMT13 TRAF5 PNISR RP5-882O7.4 VN2R17P DENND11 RP11-19N8.6 SENP5 PDSS1P2 SLF1 PRKD3 ZGRF1 PTCD3 FBXO9 RP11-56L13.4 ZBED8 AC064850.4 RP11-266L9.3 TASOR AC024937.6 OTUD3 NUDT13 RLIM AC024560.3
ZNF460 PHOSPHO2 RP11-562I5.2 RP11-163E9.1 ZNF789 FBXO43 RP11-648M2.1 AHSA2P PRP4K ZNF300 CCNYL2 RHEBP1 QRSL1P2 PTPN4 CRIP1P3 SLC60A2 ATP6V0E1P3 SETD6 ZNF248 MYSM1 ZNF572 ZZZ3 MTHFD2L MRPS25 ARL17A
ZDHHC23 CELF1 PHIP PDE7A RHEBP3 ZNF714 PMS2P3 ALG9 ZNF655 CBX5P1 ZNF451 CALN1 PSMG4 ZNF326 ZNF678 RP11-141C7.3 PAXBP1 SRSF11 MEMO1P1 ZNF589 RP11-1070B7.3 CCAR1 TUBE1 TTC21B PCF11
PANK3 RP13-492C18.1 DGKE RP13-492C18.2 RP11-432B6.1 VWDE FNBP4 ZNF852 ZBTB37 RP11-546B8.6 CCDC66 SENP6 NDUFAF7 NR2C2 CLHC1 RP11-577H5.1 MKLN1 TAF1D ZNF587B RP11-479O9.3 TAS2R63P ASB9P1 SEC22C FCF1P10 SLC16A4
POLG2 TARBP1 DMXL1 ZNF749 ZNF791 DNM1L PTCD2 RP11-78F17.3 SETD2 ARHGAP21 STAG3L2 ZMYM2 CAPN7 ELK4 ZNF266 VHL RP3-415N12.1 TEX15 MTBP WDR11 UBN2 SCO1 GAPDHP15 PRPF39 AC008155.2
SRSF1 PRKAA2 JPH4 GFOD1 CENPF GK5 TLL1 LUC7L2 FRA10AC1 PAICSP5 SUV39H2 ADAT2 XPO4 RP11-291C6.1 TIA1 AC006130.4 PKN2 MAGOH2P CDYL2 MDM4 CAPRIN2 RGPD8 TOR1AIP2 ABCD3 ALG10B
ZNF37BP ZBTB5 NHLRC2 FAM185A TUT4 RP11-10I6.2 SAGE1 RP11-417N10.3 SLC2A11 MRE11 SFMBT1 S100PBP AC011330.5 IGHVIII-44 WDR33 KLHL11 ACKR4 RBMXL1 ZFC3H1 SRGAP2C CSPP1 RAG2 CACUL1 PLEKHA8 SCAI
FAM185BP RCOR3 SHOX2 SORBS2 SLC25A27 ZNF252P ANKRD10 ANKRD36 RP11-384B12.3 RP11-265B8.5 RP4-675G8.3 FSD2 TTC14 ZNF623 LRRC58 PTPDC1 PLK2 USP34 LRP6 PKDREJ SCN1A AC023347.2 DFFA SLC35A3 DCAF16
